# PD217960

Organism: Homo sapiens
Source: Probes & Drugs

Targets (4):
- MAPK13 (mitogen-activated protein kinase 13): biochemical pActivity 6.48
- MAPK14 (mitogen-activated protein kinase 14): biochemical pActivity 6.48
- MAPK12 (mitogen-activated protein kinase 12): biochemical pActivity 6.48
- MAPK11 (mitogen-activated protein kinase 11): biochemical pActivity 6.48
